Organism: Homo sapiens
Source: Enrichr library Orphanet Augmented 2021
Set type: genes associated with a disease
Resource: http://www.orphadata.org/

Genes (101):
- RUSF1 (RUS family member 1)
- MGAT4B (alpha-1,3-mannosyl-glycoprotein 4-beta-N-acetylglucosaminyltransferase B)
- SLC38A10 (solute carrier family 38 member 10)
- ADAM15 (ADAM metallopeptidase domain 15)
- FAM234A (family with sequence similarity 234 member A)
- ENTPD6 (ectonucleoside triphosphate diphosphohydrolase 6)
- RHOT2 (ras homolog family member T2)
- MICALL2 (MICAL like 2)
- NECAB3 (N-terminal EF-hand calcium binding protein 3)
- MINK1 (misshapen like kinase 1)
- SCRN2 (secernin 2)
- MAN2C1 (mannosidase alpha class 2C member 1)
- OPLAH (5-oxoprolinase, ATP-hydrolysing)
- TMEM214 (transmembrane protein 214)
- TMEM259 (transmembrane protein 259)
- SDF4 (stromal cell derived factor 4)
- HECTD3 (HECT domain E3 ubiquitin protein ligase 3)
- ESRRA (estrogen related receptor alpha)
- ACAP3 (ArfGAP with coiled-coil, ankyrin repeat and PH domains 3)
- UQCRC1 (ubiquinol-cytochrome c reductase core protein 1)
- DGAT1 (diacylglycerol O-acyltransferase 1)
- FBXL6 (F-box and leucine rich repeat protein 6)
- SGSM3 (small G protein signaling modulator 3)
- NAPRT (nicotinate phosphoribosyltransferase)
- FHIP2B (FHF complex subunit HOOK interacting protein 2B)
- IL17RC (interleukin 17 receptor C)
- OS9 (OS9 endoplasmic reticulum lectin)
- RFNG (RFNG O-fucosylpeptide 3-beta-N-acetylglucosaminyltransferase)
- DNM2 (dynamin 2)
- MAP3K6 (mitogen-activated protein kinase kinase kinase 6)
- CD151 (CD151 molecule (Raph blood group))
- SELENOO (selenoprotein O)
- ACADVL (acyl-CoA dehydrogenase very long chain)
- ACBD4 (acyl-CoA binding domain containing 4)
- SPATA20 (spermatogenesis associated 20)
- PPP6R2 (protein phosphatase 6 regulatory subunit 2)
- TMEM129 (transmembrane protein 129, E3 ubiquitin ligase)
- PPP1R16A (protein phosphatase 1 regulatory subunit 16A)
- TBC1D9B (TBC1 domain family member 9B)
- P4HB (prolyl 4-hydroxylase subunit beta)
- SQSTM1 (sequestosome 1)
- DUS1L (dihydrouridine synthase 1 like)
- GPAA1 (glycosylphosphatidylinositol anchor attachment 1)
- LMF2 (lipase maturation factor 2)
- OGDH (oxoglutarate dehydrogenase)
- ACO2 (aconitase 2)
- PNPLA2 (patatin like domain 2, triacylglycerol lipase)
- AGPAT2 (1-acylglycerol-3-phosphate O-acyltransferase 2)
- CTSD (cathepsin D)
- CLUH (CLUH binding protein of NUMT mRNA)
- SCYL1 (SCY1 like pseudokinase 1)
- GPT (glutamic--pyruvic transaminase)
- FBXW5 (F-box and WD repeat domain containing 5)
- ARSA (arylsulfatase A)
- NUCB1 (nucleobindin 1)
- LZTR1 (leucine zipper like post translational regulator 1)
- CRAT (carnitine O-acetyltransferase)
- HACL2 (2-hydroxyacyl-CoA lyase 2)
- D2HGDH (D-2-hydroxyglutarate dehydrogenase)
- ULK3 (unc-51 like kinase 3)
- PFKL (phosphofructokinase, liver type)
- FPGS (folylpolyglutamate synthase)
- ECH1 (enoyl-CoA hydratase 1)
- TP53I13 (tumor protein p53 inducible protein 13)
- HGS (hepatocyte growth factor-regulated tyrosine kinase substrate)
- DPP7 (dipeptidyl peptidase 7)
- FASTK (Fas activated serine/threonine kinase)
- CPTP (ceramide-1-phosphate transfer protein)
- UCKL1 (uridine-cytidine kinase 1 like 1)
- GBA2 (glucosylceramidase beta 2)
- RETSAT (retinol saturase)
- PNPLA6 (patatin like domain 6, lysophospholipase)
- SNRNP70 (small nuclear ribonucleoprotein U1 subunit 70)
- TRPC4AP (transient receptor potential cation channel subfamily C member 4 associated protein)
- INPPL1 (inositol polyphosphate phosphatase like 1)
- PTGES2 (prostaglandin E synthase 2)
- SPPL2B (signal peptide peptidase like 2B)
- CDC37 (cell division cycle 37, HSP90 cochaperone)
- EML3 (EMAP like 3)
- IDUA (alpha-L-iduronidase)
- PRKCSH (PRKCSH beta subunit of glucosidase II)
- SHARPIN (SHANK associated RH domain interactor)
- NDUFV1 (NADH:ubiquinone oxidoreductase core subunit V1)
- NAGLU (N-acetyl-alpha-glucosaminidase)
- FLII (FLII actin remodeling protein)
- RBCK1 (RANBP2-type and C3HC4-type zinc finger containing 1)
- ARFGAP1 (ARF GTPase activating protein 1)
- ACADS (acyl-CoA dehydrogenase short chain)
- MOGS (mannosyl-oligosaccharide glucosidase)
- CLCN7 (Cl-/H+ antiporter 7)
- PGAP3 (post-GPI attachment to proteins phospholipase 3)
- COQ9 (coenzyme Q9)
- RNH1 (ribonuclease/angiogenin inhibitor 1)
- CDK5RAP3 (CDK5 regulatory subunit associated protein 3)
- TPCN1 (two pore segment channel 1)
- ACSS2 (acyl-CoA synthetase short chain family member 2)
- NOXA1 (NADPH oxidase activator 1)
- MAN1B1 (mannosidase alpha class 1B member 1)
- ABCF3 (ATP binding cassette subfamily F member 3)
- SSH3 (slingshot protein phosphatase 3)
- GORASP1 (golgi reassembly stacking protein 1)

Set: Very long chain acyl-CoA dehydrogenase deficiency ORPHA:26793
